Organism: Homo sapiens
Source: MSigDB 2026.2.Hs, GO molecular function

Members (850):
LHX1, KDM4C, TRIM15, PHF14, NR4A2, CPXM1, ESRRA, NOAZFP, RNF31, TRIM40, CZIB, CHORDC1, TIMP2, PHC3, TLL2, ZDHHC15, ZFP37, RNF26, PGLYRP2, ARHGEF2, TRIM2, PIAS3, RNF7, NEIL3, SREK1IP1,
RARA, GCH1, PIAS2, ZNF22, DTX4, AGBL4, TRIM47, ZSWIM3, ZSWIM4, SOBP, MAP3K1, SIRT2, ZNFX1, TIMM13, ZMIZ1, RTL3, ANPEP, MMP19, MIB2, ACE2, CPE, ALPP, SNCA, WBP4, CPB1,
PAPPA2, BRAP, ZCCHC2, NR3C2, MMP25, RGN, ADAM33, TNFAIP3, LITAF, THRB, EEA1, TRIM43B, BMI1, MMP12, HIF1AN, SEC24B, MMP14, ZNF92, PEG10, NBR1, MT1B, MARCHF6, CD4, ZCCHC13, ZNF117,
ZNF195, MARCHF10, ZNG1A, ADH4, PGR, TRIM55, RBAK, SIVA1, PLSCR1, CA5B, IKZF5, TRIM38, CPA1, NR2E1, MMP8, NR2F1, BIRC2, ENPP2, GTF2H2C, NSMCE2, MMP1, NR2C1, ESRRG, TRIM29, MMP11,
TARS1, USP20, SIAH1, CA8, MMP15, NUDT12, USP33, LHX5, CPZ, THRA, CSRP1, PEX10, GATA1, ZSWIM7, CRIP2, TK1, GATA2, RNF146, ENPP3, ZMAT4, APOBEC3G, SMPDL3B, ZNF93, ZPR1, BLM,
ZFR2, PRICKLE4, CHD3, ADAM30, TRIM31, ADAT3, DTX2, TNFSF10, CXXC4, LIG3, LTN1, ERI2, ZNF385D, AKAP8, CPSF4, PLA2G15, ZZEF1, USP13, CPB2, CA1, ALKBH8, RASGRP1, RNF11, CIZ1, PDZRN3,
CA2, TRIM6, GLO1, TRIM51, ZNF84, MYRIP, TRIM59, TRIM10, RABGGTA, VAT1, SHH, RNF2, NEIL2, ZNG1F, CA7, ZNF2, ARK2C, CPXM2, LIN28A, NR2F2, CXXC1, ZNF331, MT3, MNAT1, TRIM64,
TRIM64C, TTF2, MBD1, CPD, ADAMTS5, POLR3A, ZNF589, CNBP, APOBEC3B, ZFYVE1, ADAMTS9, ACE, ADH7, PRDM2, MSRB1, MMP2, TRIM3, TCEA2, HLTF, RC3H1, ZMYM2, ZNG1B, MDM4, ZCCHC24, TRHDE,
ENPEP, ESRRB, KAT7, RARB, SIRT3, CA3, ZCCHC10, TIMM10, ZMYND11, ZNF622, TRIM72, SEC24D, RBSN, PRICKLE2, CPM, RNF14, ADAMTS20, MT1F, CHMP1A, S100B, CDO1, AGBL5, NR4A1, PPARA, PTER,
MT1E, TADA2B, ADH1C, GLI2, NR2E3, KLF7, HERC2, CPA4, KDM4A, ESCO1, ZCWPW1, CREBBP, MT1M, NR1H2, EHMT2, TRIM67, DHH, ZMAT3, EHMT1, HDAC10, TRIM22, CA10, RABGGTB, SCAPER, TRIP12,
TRIM54, DYTN, TRIM42, MMP7, MMP10, ZNG1C, ERAP1, CBLB, MTR, CDADC1, PHF5A, DHX58, EARS2, SIRT4, MT1X, TRIM49D2, ITGB1BP2, MMP17, CAD, RNPEP, DNAJC24, TRIM4, ZKSCAN5, TRIT1, VDR,
TUT4, ADAMTS3, TRIM45, GLRA1, ECE1, SMAD3, TRIM51G, TRIM63, ST18, L3MBTL2, BLVRA, TRIM62, PML, ZFHX2, PRDM9, OTUD7B, LHX4, MMP27, ZSWIM5, SHANK3, ADH1A, MYCBP2, TRIM27, USP39, SNRPC,
ZDBF2, KMT2A, KDM1B, GRIN2B, UTRN, DTNA, TRAF4, BKGD, ADAMTS15, RORA, ZIM2, ADH6, ZFPL1, TRIM32, HRG, MARCHF4, CUL9, SORD, APOBEC3A, BMP1, QPCT, ACR, UBR5, APIP, EPRS1,
ZNF318, PRKCB, LIN28B, TIMM8A, DBF4, SEC23A, FBXO11, LNPEP, ZNF184, TRIM44, DPEP1, SIRT5, TRIM13, ZFAND2B, SEC24C, KDM2A, IKZF4, ADA, CA12, TRIM49D1, ADAMTS2, PDE2A, SIRT6, GCM1, KDM5B,
ZMYM5, IGHMBP2, CHD4, ADH1B, ZFHX3, TRIM56, XAF1, ZCCHC9, HNF4A, RABGEF1, CPA2, TCEA3, MARCHF8, RXRB, PRM2, AIRE, UBA5, DRP2, TRIM35, NR6A1, S100A6, ZFPM2, TRIM64B, AARS2, ZNF593,
TRIM39, ZBTB48, SAMHD1, SPG7, CHURC1, ENPP1, ZNF512, S100A9, MSRB3, TRAF3, MMP24, PRKCA, AR, TRIM33, UBR2, TRIM11, CALR, LIMS1, MORC2, TRIM60, ADAMDEC1, ZCCHC14, PRKCG, ITPR3, ZMYM1,
ENPP5, ACMSD, KDM5C, SRSF7, RNF112, SF3A2, TADA2A, HNF4G, MMP23B, RIGI, TET3, LTA4H, P2RX4, SEMG2, ZMYM3, PEX2, RNF19A, UBR3, ADH5, MARCHF3, NR2F6, CA4, ZNG1E, RBM4, NR2C2,
PRKN, CRYZ, SAP30L, VAT1L, ZCCHC3, RNF151, POLR3B, SUPT4H1, LCN1, ENPP7, ZNF208, TRIM23, TRIM74, POLR3K, CA6, RBM4B, PGLYRP4, RNF19B, RNF24, TRAF2, TRIM21, CDIP1, CPA6, TRIM49, GTF2H2C_2,
ZRANB3, MARCHF2, SMPDL3A, TRIM46, NR5A1, RBX1, BHMT, CALB1, AARS1, AEBP1, ZNF3, RTL4, ZNF75D, ZMAT2, SMPD1, GATA3, SETMAR, USP22, NFX1, ESR1, ZGLP1, MEP1B, ZBTB32, ZNF343, RPS27,
TRPS1, DUSP12, TES, PGLYRP1, CXXC5, ZSWIM2, DCTD, MIB1, MT1G, NEIL1, USP5, ARIH1, MORC1, ADA2, RNF216, RARG, KPNB1, AFG3L2, DNMT1, PIAS1, CA13, LMCD1, RCHY1, ZMYM4, POLR1A,
TCEA1, TRIM34, TRIM7, ZDHHC20, TRIM58, TRIML2, MMP16, TRIM5, ASAH2, TIMM8B, KDM2B, ZC3HC1, TRIM49C, NAPEPLD, KNG1, SLC4A8, GATAD2B, ZCCHC8, PHC2, FBXO30, NR1I3, PGLYRP3, ZNF875, RPH3A, ADAMTS4,
HHIP, NAALADL1, D2HGDH, FNTB, GALT, CDA, TRIM68, RASSF1, RABIF, DMD, TRIM61, PAM, PRICKLE1, S100A13, PEX12, MME, MID2, USP3, DPF3, NR1I2, HDAC4, SLC39A4, POLR1H, MT1A, POLR2A,
SKI, AGBL3, ATXN7L3, APOBEC3C, TRIM16, ZNF185, TRIM77, ZGRF1, MYT1, NFXL1, KCMF1, ZFR, ADAMTS8, TRIM36, LHX3, EGR1, SUV39H1, PPARD, MORC4, USP44, MBTD1, RORB, SF1, SLU7, ZNF346,
TRIM24, ZNF385A, MMP13, TRIM52, PHF2, GTF2H2, APOBEC3H, PRIM1, TRIM65, SOD1, UHRF1, TET1, ZEB1, ZFAND1, RXRA, ZFAND3, NR3C1, UBR4, ZCCHC4, GATA4, PRICKLE3, TUT7, DNAJC21, ZFHX4, TAB3,
FBXO40, ARIH2, RORC, TNKS, TRIM66, RNF4, ZNF638, BBOX1, PTGR3, ZNF407, RXRG, ATP13A2, WT1, MARCHF7, ZFAND6, ZCRB1, MATR3, RBBP6, ZMIZ2, ADAMTS1, NR1H4, NUDT3, PDXK, MMP28, ZNF276,
RAG2, TRIM28, POLE, RNF144A, TRIM37, UBR7, ZFAND4, KDM5A, TRAF6, ALPI, APOBEC3D, POLR2I, LANCL1, BIRC5, USP51, DBF4B, IDE, BAZ1B, S100A5, TRIM8, CA11, RNF41, CTCF, THAP1, SEMG1,
BHMT2, KMT2B, RNF145, SQSTM1, MMP3, WDFY1, FBXO43, TRIM50, ZCCHC17, TRIM43, NSD1, RNF5, CPA5, ACER3, RAG1, TET2, PPARG, CA5A, MORC3, PTPN1, L3MBTL1, LACTB2, CBLC, TRIM75, ADAT2,
S100A12, RBM20, GDA, NR1D2, IFIH1, MARCHF11, RNF125, ZNF282, RTN4IP1, ZCCHC7, MMP20, L3MBTL4, POLR2K, COQ4, ADAMTS13, ZSWIM8, TRIM48, KLF4, MARCHF5, MMP21, ZSWIM6, GTF2B, ZZZ3, ZFTRAF1, QPCTL,
TRIM14, TRIM26, NANOS2, TRAF7, MMP26, ZNF830, ZSWIM1, TRIM41, TRAF5, PRIMPOL, TRIM17, RNF167, RICTOR, ESR2, SEC23B, CPA3, ZFAND5, NANOS3, L3MBTL3, NPEPPS, TMEM163, AGBL1, ZNF214, ZMPSTE24, DTX1,
RNF217, PGGT1B, KDM7A, MMP9, NR4A3, USP49, CA14, AGBL2, TLL1, RNF207, PHC1, MID1, LVRN, DNPEP, DTNB, TRIM73, NR1H3, COL25A1-DT, ZMYM6, PHF8, TAB2, NPEPPSP1, ALAD, ZNF512B, APOBEC3F,
ADAM8, NR1D1, CLIP1, MPI, AOPEP, APEX2, ZMYND8, LITAFD, TRIM49B, OTUD7A, PARP1, CA9, NRG1, ZNF8, THAP11, ERAP2, ZMAT5, SETDB2, CYLD, SLC30A8, PIAS4, MEFV, APOBEC1, TIMP1, RNF8,
ANKIB1, PAPPA, KAT6A, SLFN13, UPF1, POLR2L, ZFAND2A, MARCHF9, PHEX, TP53, SIAH2, SETDB1, ZCWPW2, POLA1, POLR1B, ZCCHC12, ZNF146, GATAD1, ZNF711, DPP3, ANAPC11, ZNF212, ZNF91, EP300, DNLZ,
HDAC6, BRCA1, TRIM9, ZACN, ZNF205, ZNF90, USP45, MEP1A, MYT1L, ZNF675, NT5E, CRIP1, MSRB2, S100A7, AICDA, GATA5, TIMM9, CPN1, RPS29, ISCU, USP16, TRAF1, ZNF385C, FBXL19, TRIM71,
PITRM1, ASTL, SUV39H2, RNF144B, ZNF385B, NANOS1, CPO, SEC24A, RNF139, PNMA3, ZMAT1, TOP3A, MT1H, TRIP4, MARCHF1, NR5A2, AGTPBP1, GRIN2A, RNPEPL1, GATA6, MT2A, SF3A3, MDM2, S100A8, UBR1

Set: GOMF_ZINC_ION_BINDING
zinc ion binding
Exact source: GO:0008270
